# regulation of postsynaptic membrane neurotransmitter receptor levels

Organism: Homo sapiens
Source: Gene Ontology annotations
Aspect: biological process
Evidence codes: IBA biological aspect of ancestor; IDA direct assay; IEA electronic annotation; IEP expression pattern; IMP mutant phenotype

Any process that regulates the the local concentration of neurotransmitter receptor at the postsynaptic membrane.

Genes annotated directly (4):
- CTNND1 (catenin delta 1): involved in, IDA (occurs in hippocampal formation) PMID:18602475; IEP (occurs in hippocampal formation) PMID:18602475; IMP (occurs in hippocampal formation) PMID:18602475
- FRRS1L (ferric chelate reductase 1 like): involved in, IBA; IEA
- NSG2 (neuronal vesicle trafficking associated 2): involved in, IBA; IEA
- RAP2A (RAP2A, member of RAS oncogene family): involved in, IDA (occurs in Schaffer collateral - CA1 synapse) PMID:15953419; IMP (occurs in Schaffer collateral - CA1 synapse) PMID:15953419

Genes annotated directly: involved in, IEA (22):
AGAP3, ALS2, ATG5, CACNG2, CPT1C, EFNB2, EPS8, FLOT2, GRID1, GRID2, GRID2IP, HSP90AA1, PPFIA1, PRKCI, PRKN, SHROOM4, SNX27, SNX6, SST, STX4, TFRC, ZDHHC5

Genes annotated directly: involved in, IBA (7):
CALY, DLG1, DLG2, DLG3, DLG4, INPP4A, NSG1

Further genes annotated to more specific terms (39):
LHFPL4 MYO6 AP2S1 CACNG7 AP3M1 VWC2 CACNG3 NPTX1 RAB8A EXOC4 LRRC7 ERBB2 CNIH3 NETO1 AP2A2 STX3 GRIP1 SCRIB RAB11A ERBB4 NETO2 GIT1 CACNG8 GPHN VPS35
SHISA6 CACNG5 SACM1L AP2M1 GRIP2 AP2A1 C1QL2 LGI1 EPS15 SLC12A5 CACNG4 C1QL3 AP2B1 RAPSN

Identifier: GO:0099072
Parent terms: is a regulation of biological quality
Child terms with annotated genes: postsynaptic neurotransmitter receptor internalization (9); exocytic insertion of neurotransmitter receptor to postsynaptic membrane (3); neurotransmitter receptor transport to postsynaptic membrane (11); postsynaptic neurotransmitter receptor diffusion trapping (8); neurotransmitter receptor localization to postsynaptic specialization membrane (20)
